calcium:sodium antiporter activity
Canis lupus familiaris, Gene Ontology annotations

Enables the transfer of a solute or solutes from one side of a membrane to the other according to the reaction: Ca2+(in) + Na+(out) = Ca2+(out) + Na+(in).

Identifier: GO:0005432
Synonyms: sodium/calcium exchanger
Parent terms: is a sodium ion transmembrane transporter activity; is a calcium:monoatomic cation antiporter activity
Child terms with annotated genes: calcium, potassium:sodium antiporter activity (5)
Aspect: molecular function
Evidence codes: IBA biological aspect of ancestor; IDA direct assay; IEA electronic annotation

Genes annotated directly (4):
- SLC8A3 (solute carrier family 8 member A3): enables, IEA; IBA
- SLC8B1 (solute carrier family 8 member B1): enables, IEA
- SLC8A1 (solute carrier family 8 member A1): enables, IDA PMID:17962412; IEA
- SLC8A2 (solute carrier family 8 member A2): enables, IEA

Further genes annotated to more specific terms (5):
- SLC24A1 (solute carrier family 24 member 1)
- SLC24A2 (solute carrier family 24 member 2)
- SLC24A3 (solute carrier family 24 member 3)
- SLC24A4 (solute carrier family 24 member 4)
- SLC24A5 (solute carrier family 24 member 5)
